gtpase activator activity
Homo sapiens, Harmonizome dataset GO Molecular Function Annotations 2015

Increases the activity of a GTPase, an enzyme that catalyzes the hydrolysis of GTP. (Gene Ontology, GO_0005096)

Link: http://amigo.geneontology.org/amigo/term/GO:0005096
Set type: molecular function

Genes (236):
ABR, ACAP1, ACAP2, ACAP3, ADAP1, ADAP2, AGAP1, AGAP11, AGAP2, AGAP3, AGAP4, AGAP5, AGAP6, AGAP7P, AGAP9, ALDH1A1, ALS2CL, ANKRD27, ARAP1, ARAP2, ARAP3, ARFGAP1, ARFGAP2, ARFGAP3, ARFGEF1,
ARHGAP1, ARHGAP10, ARHGAP11A, ARHGAP11B, ARHGAP12, ARHGAP15, ARHGAP17, ARHGAP18, ARHGAP19, ARHGAP20, ARHGAP21, ARHGAP22, ARHGAP23, ARHGAP24, ARHGAP25, ARHGAP26, ARHGAP27, ARHGAP29, ARHGAP30, ARHGAP31, ARHGAP32, ARHGAP33, ARHGAP35, ARHGAP36, ARHGAP4,
ARHGAP42, ARHGAP44, ARHGAP45, ARHGAP5, ARHGAP6, ARHGAP8, ARHGAP9, ARHGDIA, ARHGDIB, ARHGDIG, ARHGEF1, ARHGEF11, ARHGEF12, ARHGEF15, ARHGEF19, ARHGEF6, ARRB1, ASAP1, ASAP2, ASAP3, AXIN1, AXIN2, BCR, BNIP2, CDC42EP2,
CHM, CHML, CHN1, CHN2, DAB2IP, DEPDC1, DEPDC1B, DEPDC5, DLC1, DOCK1, DOCK4, ECT2, ELMOD1, ELMOD2, ELMOD3, ERRFI1, EVI5, EVI5L, FAM13A, FAM13B, GAPVD1, GARNL3, GDI1, GDI2, GIT1,
GIT2, GMIP, GNAQ, GRTP1, HACD3, HTR2B, IQGAP1, JUN, LLGL1, LOC101060321, LOC101060376, LOC102723859, LRRK2, MYO9A, MYO9B, NCKAP1L, NF1, NPRL2, NPRL3, OCRL, OPHN1, PGAM5, PLCB1, PLEKHG6, PREX1,
PREX2, RAB3GAP1, RAB3GAP2, RABEP1, RABEP2, RABGAP1, RABGAP1L, RACGAP1, RALBP1, RALGAPA1, RALGAPA2, RALGAPB, RANBP1, RANGAP1, RAP1GAP, RAP1GAP2, RAP1GDS1, RAPGEF2, RASA1, RASA2, RASA3, RASA4, RASA4B, RASAL1, RASAL2,
RASAL3, RASGRP3, RGS1, RGS10, RGS11, RGS12, RGS13, RGS14, RGS16, RGS17, RGS18, RGS19, RGS2, RGS20, RGS21, RGS22, RGS3, RGS4, RGS5, RGS6, RGS7, RGS8, RGS9, RIC8A, RIC8B,
RIN1, RIN2, RIN3, RINL, RP2, SGSM2, SGSM3, SH3BGRL3, SH3BP1, SIPA1, SIPA1L1, SIPA1L2, SIPA1L3, SMAP1, SMAP2, SOS1, SRGAP1, SRGAP2, SRGAP3, STARD13, STARD8, SYDE1, SYDE2, SYNGAP1, TBC1D1,
TBC1D10A, TBC1D10B, TBC1D10C, TBC1D12, TBC1D13, TBC1D14, TBC1D15, TBC1D16, TBC1D17, TBC1D19, TBC1D2, TBC1D20, TBC1D21, TBC1D22A, TBC1D22B, TBC1D24, TBC1D25, TBC1D26, TBC1D2B, TBC1D30, TBC1D3H, TBC1D4, TBC1D5, TBC1D7, TBC1D8,
TBC1D8B, TBC1D9, TBC1D9B, TBCD, THY1, TIAM2, TSC2, USP6NL, VAV3, VPS9D1, WNT11
